Fatty acids
Homo sapiens, Harmonizome dataset Reactome Pathways 2014

Link: http://www.reactome.org/PathwayBrowser/#/R-HSA-211935
Set type: pathway

Genes (15):
CYP4A22, CYP4F12, CYP4B1, CYP4F8, CYP2J2, CYP4F11, CYP2B6, CYP2D6, CYP4A11, CYP4F2, CYP2F1, CYP4F3, CYP2A7, CYP4F22, CYP2A13
